neutral lipid catabolic process
Schizosaccharomyces pombe, Gene Ontology annotations

The chemical reactions and pathways resulting in the breakdown of neutral lipids, lipids only soluble in solvents of very low polarity.

Identifier: GO:0046461
Synonyms: neutral lipid breakdown; neutral lipid catabolism; neutral lipid degradation
Parent terms: is a neutral lipid metabolic process
Child terms with annotated genes: acylglycerol catabolic process (4)
Aspect: biological process
Evidence codes: IBA biological aspect of ancestor

Genes annotated directly (1):
- atg15 (autophagy-associated lipase Atg15): involved in, IBA

Further genes annotated to more specific terms (4):
- ayr1 (1-acyldihydroxyacetone phosphate reductase)
- mgl1 (serine hydrolase)
- ptl3 (triacylglycerol lipase)
- SPOM_SPAC57A10.08C (carboxylic ester hydrolase)
